GO0001786 phosphatidylserine binding
Mus musculus, miEAA, miRWalk GO mature

microRNAs (9):
- mmu-let-7b-5p
- mmu-miR-124-3p
- mmu-miR-17-5p
- mmu-miR-181a-5p
- mmu-miR-223-3p
- mmu-miR-301b-3p
- mmu-miR-324-3p
- mmu-miR-340-5p
- mmu-miR-34b-5p
